Organism: Homo sapiens
Source: miEAA, GO Annotations indirect mature

microRNAs (119):
hsa-let-7a-3p, hsa-let-7b-3p, hsa-let-7c-3p, hsa-let-7f-1-3p, hsa-let-7f-2-3p, hsa-miR-1-3p, hsa-miR-101-3p, hsa-miR-1185-1-3p, hsa-miR-1185-2-3p, hsa-miR-1233-5p, hsa-miR-1245b-3p, hsa-miR-1270, hsa-miR-144-3p, hsa-miR-149-5p, hsa-miR-16-1-3p, hsa-miR-17-5p, hsa-miR-186-5p, hsa-miR-190a-3p, hsa-miR-198, hsa-miR-19a-3p, hsa-miR-19b-3p, hsa-miR-2113, hsa-miR-2117, hsa-miR-2467-3p, hsa-miR-26a-5p,
hsa-miR-27b-3p, hsa-miR-30a-3p, hsa-miR-30c-1-3p, hsa-miR-30c-2-3p, hsa-miR-30c-5p, hsa-miR-30d-3p, hsa-miR-30e-3p, hsa-miR-3133, hsa-miR-3154, hsa-miR-3163, hsa-miR-320e, hsa-miR-329-5p, hsa-miR-34a-3p, hsa-miR-3611, hsa-miR-3613-3p, hsa-miR-3662, hsa-miR-3668, hsa-miR-3678-3p, hsa-miR-377-5p, hsa-miR-3924, hsa-miR-3942-3p, hsa-miR-3945, hsa-miR-410-3p, hsa-miR-4265, hsa-miR-4277,
hsa-miR-4296, hsa-miR-4322, hsa-miR-4434, hsa-miR-4516, hsa-miR-4531, hsa-miR-4536-3p, hsa-miR-4648, hsa-miR-4654, hsa-miR-4663, hsa-miR-4728-3p, hsa-miR-4753-3p, hsa-miR-4761-3p, hsa-miR-4769-5p, hsa-miR-4789-5p, hsa-miR-493-3p, hsa-miR-5007-3p, hsa-miR-501-5p, hsa-miR-5010-3p, hsa-miR-5011-5p, hsa-miR-5094, hsa-miR-5100, hsa-miR-517a-3p, hsa-miR-517b-3p, hsa-miR-517c-3p, hsa-miR-539-5p,
hsa-miR-548ae-3p, hsa-miR-548aj-3p, hsa-miR-548aq-3p, hsa-miR-548av-3p, hsa-miR-548c-3p, hsa-miR-548g-3p, hsa-miR-548x-3p, hsa-miR-551b-5p, hsa-miR-5683, hsa-miR-5689, hsa-miR-5692a, hsa-miR-5703, hsa-miR-577, hsa-miR-578, hsa-miR-584-3p, hsa-miR-597-3p, hsa-miR-6086, hsa-miR-615-3p, hsa-miR-620, hsa-miR-642a-3p, hsa-miR-642b-3p, hsa-miR-6505-3p, hsa-miR-655-5p, hsa-miR-6730-3p, hsa-miR-6731-5p,
hsa-miR-6732-3p, hsa-miR-6759-5p, hsa-miR-6770-5p, hsa-miR-6778-5p, hsa-miR-6788-5p, hsa-miR-6796-5p, hsa-miR-6809-3p, hsa-miR-6835-3p, hsa-miR-6878-5p, hsa-miR-7-5p, hsa-miR-7159-3p, hsa-miR-7160-5p, hsa-miR-7162-3p, hsa-miR-7850-5p, hsa-miR-8077, hsa-miR-8085, hsa-miR-888-3p, hsa-miR-942-3p, hsa-miR-98-3p

microRNA set: RNA localization to chromatin (GO:1990280)
